Kindler syndrome
Homo sapiens, Rat Genome Database disease ontology annotations

A skin disease characterized by congenital blistering, skin atrophy, photosensitivity, skin fragility, and scaling.

Identifier: DOID:0060472
Synonyms: Bullous acrokeratotic poikiloderma of kindler and weary; Congenital bullous poikiloderma; FERMT1-RELATED CONDITION; FERMT1-RELATED DISORDERS; hereditary acrokeratotic poikiloderma of Kindler-Weary; Kindler's syndrome
Parent terms: is a epidermolysis bullosa; is a photosensitivity disease; is a periodontal disease; is a Blister
Evidence codes: EXP inferred from experiment; IAGP association of genotype and phenotype; ISS sequence or structural similarity

Genes annotated directly (1):
- FERMT1 (FERM domain containing kindlin 1): EXP from CTD; IAGP from ClinVar; IAGP from OMIM; 15 more
